Organism: Homo sapiens
Source: miEAA, GO Annotations indirect mature

microRNAs (52):
- hsa-miR-6847-3p
- hsa-miR-320e
- hsa-miR-4740-3p
- hsa-miR-660-3p
- hsa-miR-4755-5p
- hsa-miR-3652
- hsa-miR-6890-3p
- hsa-miR-6776-5p
- hsa-miR-1297
- hsa-miR-214-5p
- hsa-miR-24-3p
- hsa-miR-4446-5p
- hsa-miR-6504-3p
- hsa-miR-6762-5p
- hsa-miR-211-5p
- hsa-miR-3064-5p
- hsa-miR-661
- hsa-miR-149-5p
- hsa-miR-4282
- hsa-miR-4772-3p
- hsa-miR-6845-5p
- hsa-miR-1827
- hsa-miR-4794
- hsa-miR-6504-5p
- hsa-miR-1304-3p
- hsa-miR-627-3p
- hsa-miR-6842-3p
- hsa-miR-6514-3p
- hsa-miR-6772-5p
- hsa-miR-664a-5p
- hsa-miR-6829-3p
- hsa-miR-6836-3p
- hsa-miR-3159
- hsa-miR-3126-3p
- hsa-miR-4284
- hsa-miR-6811-3p
- hsa-miR-4465
- hsa-miR-26a-5p
- hsa-miR-623
- hsa-miR-6872-3p
- hsa-miR-7151-3p
- hsa-miR-609
- hsa-miR-204-5p
- hsa-miR-3937
- hsa-miR-6778-3p
- hsa-miR-5001-3p
- hsa-miR-3680-3p
- hsa-miR-3116
- hsa-miR-4430
- hsa-miR-5006-3p
- hsa-miR-26b-5p
- hsa-miR-6791-3p

microRNA set: thymine metabolic process (GO:0019859)
